# bile duct disease

Organism: Mus musculus
Source: Alliance of Genome Resources disease annotations
Further genes annotated only to more specific terms: 354
Evidence codes: IEA electronic annotation

A biliary tract disease located in one or more bile ducts.

Associated genes (6):
- Cd40lg (CD40 ligand): implicated via orthology, IEA based on Cd40lg (Rno)
- F3 (coagulation factor III, tissue factor): marker via orthology, IEA based on F3 (Hsa)
- Gstp1 (glutathione S-transferase, pi 1): marker via orthology, IEA based on Gstp1 (Rno)
- Gstp2 (glutathione S-transferase, pi 2): marker via orthology, IEA based on Gstp1 (Rno)
- Idh1 (isocitrate dehydrogenase 1 (NADP+), soluble): implicated via orthology, IEA based on IDH1 (Hsa)
- Mir192 (microRNA 192): marker via orthology, IEA based on MIR192 (Hsa)

Identifier: DOID:4138
Synonyms: bile duct diseases; bile duct disorder; disorder of bile duct
Parent terms: is a biliary tract disease
Child terms with annotated genes: Caroli syndrome (1); cholestasis (229); biliary atresia (17); common bile duct disease (11); fascioliasis (2); choledochal cyst (2); Bile Duct Neoplasms (140); cholangitis (15)
